GO term: positive regulation of glial cell migration
Species: Mus musculus
Database: Gene Ontology annotations
Description: Any process that activates or increases the frequency, rate or extent of glial cell migration.
Identifier: GO:1903977
Synonyms: positive regulation of glia cell migration; up regulation of glia cell migration; up regulation of glial cell migration; up-regulation of glia cell migration; up-regulation of glial cell migration; upregulation of glia cell migration
Parent terms: is a positive regulation of cell migration; is a regulation of glial cell migration
Regulates: positively regulates glial cell migration
Child terms with annotated genes: positive regulation of Schwann cell migration (7); positive regulation of microglial cell migration (6); positive regulation of astrocyte chemotaxis (1)
Aspect: biological process
Evidence codes: IEA electronic annotation; ISO sequence orthology

Genes annotated directly (1):
- Crkl (Crk like proto-oncogene, adaptor protein): involved in, IEA; ISO

Further genes annotated to more specific terms (14):
- Grin1 (glutamate receptor, ionotropic, NMDA1 (zeta 1))
- Csf1 (colony stimulating factor 1 (macrophage))
- Trem2 (triggering receptor expressed on myeloid cells 2)
- P2rx4 (purinergic receptor P2X, ligand-gated ion channel 4)
- Tiam1 (T cell lymphoma invasion and metastasis 1)
- Lrp1 (low density lipoprotein receptor-related protein 1)
- Ptprz1 (protein tyrosine phosphatase receptor type Z, polypeptide 1)
- Fubp1 (far upstream element (FUSE) binding protein 1)
- P2ry12 (purinergic receptor P2Y, G-protein coupled 12)
- Fgf9 (fibroblast growth factor 9)
- Cx3cr1 (C-X3-C motif chemokine receptor 1)
- Cx3cl1 (C-X3-C motif chemokine ligand 1)
- Ccr2 (C-C motif chemokine receptor 2)
- Ntm (neurotrimin)
